# S-adenosylmethionine metabolic process

Organism: Caenorhabditis elegans
Source: Gene Ontology annotations
Aspect: biological process
Evidence codes: IEA electronic annotation

The chemical reactions and pathways involving S-adenosylmethionine, S-(5'-adenosyl)-L-methionine, an important intermediate in one-carbon metabolism.

Genes annotated directly: involved in, IEA (11):
- dot-1.4 (Histone-lysine N-methyltransferase, H3 lysine-79 specific)
- trmt-10C.1 (RNA (guanine-9-)-methyltransferase domain-containing protein 1)
- anmt-2 (Nicotinamide N-methyltransferase)
- anmt-3 (Nicotinamide N-methyltransferase-like)
- icmt-1 (Protein-S-isoprenylcysteine O-methyltransferase)
- dot-1.3 (Histone-lysine N-methyltransferase, H3 lysine-79 specific)
- dot-1.2 (Histone-lysine N-methyltransferase, H3 lysine-79 specific)
- M01E11.1 (Protein-S-isoprenylcysteine O-methyltransferase)
- trmt-10A (tRNA (guanine(9)-N(1))-methyltransferase)
- C37A5.7 (SAM-dependent MTase TRM10-type domain-containing protein)
- dot-1.5 (Histone-lysine N-methyltransferase, H3 lysine-79 specific)

Further genes annotated to more specific terms (13):
ahcy-1 B0228.7 C01G10.9 F42F12.4 F58H1.3 K07E1.1 nhr-114 sams-1 sams-3 sams-4 sams-5 T01D1.4 ZC373.5

Identifier: GO:0046500
Synonyms: S-adenosyl methionine metabolic process; S-adenosyl methionine metabolism; S-adenosylmethionine metabolism; SAM metabolic process
Parent terms: is a sulfur compound metabolic process
Child terms with annotated genes: S-adenosylmethionine biosynthetic process (4); L-methionine cycle (9)
